Organism: Homo sapiens
Source: Enrichr library Jensen COMPARTMENTS
Set type: proteins located in a subcellular compartment
Resource: http://compartments.jensenlab.org/

Genes (48):
ITGAM, MST1, FOXP1, AKAP1, PTPN6, CCN1, RAPGEF4, RAPGEF3, ITGAX, JAM3, RRAS, ENPP1, FGR, HCK, CLIP1, MAPRE1, RALA, GP9, CD83, MAPRE3, F10, ELANE, DNAJB7, LRP1, SELP,
GP6, ITGB2, SELL, ENTPD1, GP1BA, AKAP13, CXCL8, PLAUR, THOP1, IL2RG, GFUS, PSMB10, KLKB1, CCL11, STAB2, SELPLG, ICAM1, DDX41, CLEC7A, MMAB, CD47, LRPAP1, ITGAL

Gene set: Integrin alphaM-beta2 complex
